mid (midline)
Drosophila melanogaster, ChIP-Atlas target genes

Method: ChIP-seq peaks within 1 kb of the transcription start site, averaged over public experiments; at most 1,000 genes are listed

Genes ranked by mean peak score (1000):
mtSSB, CG32939, CG18542, eca, TAF1C-like, MESK2, ave, Rpn6, Capr, CG5916, Mic26-27, p24-2, Unc-115b, Hacl, Creld, Gp150, CG8613, RhoGAP93B, Coq7, OstDelta, CG14488, CG4502, CG14441, CG14440, RpL32,
CG7943, janB, janA, Sry-beta, Sry-alpha, XNP, CG5116, CG42488, kibra, Epg5, CG9444, mnb, CG6788, Nrg, nclb, CG30016, CG30015, SCCRO4, Pex23, MED7, Cap-H2, CG1965, CG1105, Unc50, CG8043,
CG11755, CG14657, Usp5, BtbVII, CG11857, PGAP3, Hsepi, stx, ras, Snx27, mi, RabX1, CG4281, CG14054, Pym, cyst, Dpit47, Adf1, CG6325, Usp47, DnaJ-1, CG31122, CG10864, Ube3a, CG7600,
pug, CG46459, CG14683, rngo, Cdc50, mth, Ptpmeg, CG9641, CG3165, CG17129, Vps36, Liprin-beta, osa, Pxt, CG13692, CG11885, CG30349, CCT8, pds5, Mppe, CG9636, CG33722, CG18749, CG18596, eIF3f1,
Pvr, CG4853, CG11964, udd, Cul4, Oatp30B, hdm, Ykt6, CaBP1, PIG-C, Dpm2, CG12016, Ubc7, SMC3, SMC1, Hsp68, jagn, Prosalpha7, CG1671, CG9215, CG8097, eIF3c, CCHa1-R, Hsp70Ba, Lk,
CG34039, Paip2, Naa30A, CG11409, spin, PpD3, CG34409, CG12948, CG1142, Sf3b1, Nle, RhoGAP68F, ND-SGDH, PolA1, a10, Fit2, snama, bun, Sik3, CG42855, Flo2, CG32590, Grx5, pon, CheA56a,
CG30122, Alms1a, row, shtd, CG6299, CG6294, pad, SF2, gammaCOP, Mgat1, CG43308, Dys, Kyat, nsl1, c(3)G, Acyp2, CG12096, Bap60, alph, CG31041, FAM21, CG11180, Dbp45A, CG13742, Zdhhc8,
BCL7-like, U4-U6-60K, CG7564, Tango6, Nak, Mtch, Mkp, CG34140, Sec23, MTA1-like, CG42271, CG13096, gb, CG5815, Rs1, CG30373, HDAC6, CG9114, PRL-1, EndoGI, wgn, mRpL4, CG4440, Srp14, EloB,
GC1, CG12213, Atx2, tej, prg, klar, BORCS6, Agpat2, CG11030, nanos, CG11779, CG7289, CG15362, CG15356, hts, CalpA, Sirt7, vimar, CG30156, CG17002, wmd, levy, sud1, PIG-S, CG11168,
Tnpo-SR, Snapin, HemK2, Pif1B, Pif1A, CCT7, CG5004, CNBP, CG9849, jvl, eff, Ndfip, Krn, CG7484, NiPp1, CG6805, Spec2, RpL13A, Dph4, l(2)k01209, fra, cnk, RpS10b, Hsp110, Mcm5,
Art1, Hil, CG9945, Pep, M6, Glg1, shi, CG2924, Pp2A-29B, CSN8, btn, Efa6, Rrp40, Eno, Ino80, Aptx, CrebB, rux, MCTS1, chk, CG45092, rut, eIF4E6, CG1951, sav,
Ublcp1, Der-2, RpS2, PGAP5, Fibp, Deaf1, mrn, Chc, CG12301, Pcif1, Sf3a1, Irc, CG5174, CG7650, Plap, CG31922, l(3)73Ah, CG32163, aurA, CG3281, CG12118, Klp67A, CG4452, slo, Ppox,
Kpc1, CG42542, fax, Serinc, CG4612, Brca2, drn, lost, CG9853, bigmax, Hmu, CG3744, CG31381, CG11089, CG12163, viaf, Sac1, Psf1, CG32318, Hcs, HDAC3, CG45100, Spx, Rbcn-3A, Ubc6,
su(sable), Dredd, Vps16A, TrpRS, Nup358, Tpr2, ATbp, dome, Ubqn, Nup153, CG9784, Mms19, Kat60, mRpL42, PIG-N, RpS28a, Mgat2, Axn, STUB1, rb, CHOp24, Rga, Atu, CG5510, Atf-2,
Vps45, CG9393, Vap33, TAF1B, Invadolysin, sov, mute, PIG-V, IntS8, mRpL17, Tudor-SN, CG34263, MCU, tkv, Nipsnap, CG1407, CG12129, wake, loco, rno, mri, Smurf, Coa8, CG30105, CG14818,
Zip99C, CG34133, IKKepsilon, CG31678, RpS13, hfw, Wdr33, Mur2B, CG3740, CG2182, Vps15, CG8420, Atg14, RIOK2, GlnRS, wapl, CG42759, Regnase-1, Rrp46, Irp-1B, CG6761, CG16711, smid, SMSr, mRpS17,
Nop60B, Sec24CD, CG9135, CkIalpha, Tmem63, uno, dUTPase, Art8, CG9175, Pex10, CG12099, Usp1, su(w[a]), ssh, Nmnat, tHMG1, CCT1, nonC, Atx-1, aux, CG31516, Bulli, CG10147, CG4610, Rab10,
CG17068, Nph, Nlp, Cep135, ArfGAP1, CG5757, CG5098, dgrn, Sec20, CG9776, CG14645, omd, flfl, Su(var)2-HP2, Sec61beta, Hsp60A, RtcB, Smg5, Slbp, Sirt4, Rpn2, CG4119, Ance, mRF1, CG9426,
IntS4, Ptp61F, Cul5, Bicra, 312, Hsp70Ab, Hsp70Aa, CG8950, Mov10, Odj, COX7A, CG8003, CG32066, Arl2, Spn, NAT1, Sec61alpha, Daxx, Rab30, Caper, foi, GstO1, SERCA, Rab21, Coa7,
CG8547, sw, Girdin, MnM, milt, homer, Liprin-alpha, Dci, Ggt-1, boca, Vps13, Rpe, jigr1, ND-B14.5A, Phm, Pask, CG15390, Atxn7, garz, CG8841, ewg, CG3777, Yip1d1, CG5273, Tfb1,
RanBPM, CG31493, gzl, CG46398, Spt3, DCAF12, Sox14, bic, CG17574, Stt3B, CG11839, scny, Ppat-Dpck, RpL18A, Pde11, MESR4, CG15160, Polr2J, CG15141, CG4707, CG42361, CG42360, Rab35, Lap1, Agps,
rump, Trp1, Rab39, Pdp, pix, Srp68, Arc2, mbt, CG8405, Scm, Dh44, Syx5, CG5861, sordd1, GCS2beta, CG5131, asp, Nsun5, CG42359, mxc, Larp7, RpL26, CG3902, Idh3b, brun,
CG2614, Papss, Taf7, EMC1, RpS24, CG3732, TTLL4A, TfIIFalpha, CG1024, Vps13D, CG10973, Hira, raskol, CG16952, Atpalpha, wfs1, Nup133, CG15118, CG15111, Hsp83, CG14965, CG7457, Scsalpha1, Hsc70-3, Ccdc85,
mu2, Cnb, sra, Bin1, side-VII, Pop2, Pnn, CG6928, Usp7, CG8321, CG10038, lectin-22C, Su(dx), CG15073, Mob2, RtGEF, La, gudu, CG5149, Dpm3, RpS30, HP4, CG8209, Hip1, spas,
Miro, Cap-D2, Bub3, elm, MED27, Tsr1, alpha-Man-IIb, Ntan1, Wdr92, Prestin, ND-ASHI, Fum1, eIF3a, CG1074, CG31633, Sec3, COX7B, ana2, MrgBP, Ggamma1, CG13751, mask, Spase22-23, Acp95EF, mam,
RN-tre, CkIIbeta, CG3760, CG30427, usp, CG4313, Actn, tyn, CycT, z, boi, mys, fs(1)h, bocks, CG8312, CG14442, Aatf, beta-PheRS, Sar1, qkr58E-2, qkr58E-1, Lhr, Bap55, Rab19, ssx,
CG14770, CG10347, ATP7, epsilonCOP, KFase, CG13766, sau, CG15387, Sumo, Ehbp1, Upf1, Spag1, CG9044, ecd, CG13806, Prtl99C, CG42592, Atg16, CG31974, CG11454, Spps, CG13609, vig, bsd, grau,
CG9346, RNaseZ, Apt1, CG12909, THADA, Hers, CG4622, CG11413, CG8617, mRpL10, CG30389, Fen1, Dek, Rcd2, Ptpmeg2, tant, Jon65Ai, CG7394, Bka, CG32554, EMC3, Dpy-30L1, Rpp25, CG17266, RNaseX25,
psidin, Tsp39D, PIG-L, bdg, ast, S, PIG-U, CG13097, Socs16D, yellow-f2, CG7488, r2d2, Herp, Pat1, Cat, Cisd2, Brd8, corolla, ND-24, Or9a, Neb-cGP, Tao, kis, l(3)psg2, lmgB,
lmgA, CG17834, SkpA, Hmt4-20, CG2224, CDase, tud, UQCR-14, polybromo, stl, ms(3)K81, Rb97D, CycB, CG5500, Asator, Desat1, CG46427, CG17207, Cortactin, AnxB9, Map205, SmD3, SP1029, Oda, bai,
Ythdf, zf30C, mip120, Smyd5, Oga, Torsin, Cbp80, Naa60, unk, Pax, CG13085, CG11342, Alp12, fy, emb, chm, Ttc19, TER94, CG6923, CG43062, Acn, eIF2gamma, Su(var)3-9, Set, CG42788,
CG31955, CG2818, robo1, CG11403, vers, cpb, inc, CG14795, snf, Ent1, Cdk7, CG3609, sip3, betaGlu, CG15525, CG11504, THG, Rnmt, CG3420, myo, ey, Trax, Cog2, conv, Sps1,
Vps29, Tfb4, PhKgamma, mxt, Xbp1, Hsc70-5, CG9406, CG8531, CG11927, SmE, CG34132, sut1, slv, CG8578, ArgRS, grsm, Spc25, eRF1, Rbbp5, Sym, Madm, sob, bcn92, MICAL-like, CG11267,
pod1, lqf, Vago, CG2076, C3G, ref(2)P, Cubn2, CG14130, kto, lilli, NTPase, Alg9, cert, RpL34a, PIG-P, Ccm3, CG6136, Tcs6, Trmt61, babo, Tom7, CG8229, CG33199, okr, E2f1,
CG3558, kz, fs(1)K10, Nf-YA, Srg3, Bet3, fab1, CG33981, CG2247, CG1703, mRpL37, Rbp1, Nrd1, CG1847, CG46309, CG14561, hop, Tim8, wkd, mib1, wcy, CG4949, eIF1A, Vps39, SmB,
KdelR, fwe, Srrm1, CkIIalpha-i1, BubR1, fln, Nca, CG7646, mkg-p, Tpt, CG13667, Rme-8, mgr, Spred, Irbp, CG17343, BEAF-32, her, Trpgamma, Rtf1, CG7326, Dora, ckn, aPKC, hppy,
Der-1, Sema1a, Best1, Dhod, Sys1, CG10600, dlp, RecQ5, PAN3, Galphaq, CG45086, vilya, dwg, RpS7, Anp, Ptp52F, Lis-1, Glos, CG2938, Mfap1, RfC3, ncm, Hsdl2, Sbf, Rad51D,
CG8046, AspRS-m, Pi3K92E, Lrrk, Phb1, Pp1alpha-96A, CG8149, mthl2, bsf, TM9SF3, Ntf-2r, X11L, MYPT-75D, sofe, CG2186, Sec13, ATPsynCF6, blw, CG42260, P5CDh2, CG34148, Rab7, Epp, qkr54B, Tes,
Tmem18, DUBAI, fmt, CG7376, RpL36, Mybbp1A, ATP8A, CG9003, CG34228, trus, Cog1, a6, Rubicon, Tpc1, D1, Polr1D, brat, RpS5a, Pi3K68D, Chchd2, CG30195, CG2852, RpS29, neur, hyx,
Iswi, Cdk2, CG33672, Mvk, barc, Aef1, CG32486, CG10565, Pitslre, CG4042, CG14270, CG10803, enc, velo, Wdr59, Sbds, G9a, CG3038, CG6845, Cdep, fz3, CG17712, CG17648, His4:CG33909, His4:CG33905
